Organism: Xenopus tropicalis
Source: Gene Ontology annotations
Aspect: biological process
Evidence codes: IBA biological aspect of ancestor; IEA electronic annotation

Genes annotated directly (3):
- acsl1 (acyl-CoA synthetase long chain family member 1 protein): involved in, IBA
- acsl5 (acyl-CoA synthetase long chain family member 5): involved in, IBA
- acsl6 (acyl-CoA synthetase long chain family member 6): involved in, IBA

Genes annotated directly: acts upstream of or within, IEA (6):
- elovl1 (ELOVL fatty acid elongase 1)
- elovl3 (ELOVL fatty acid elongase 3)
- elovl4 (ELOVL fatty acid elongase 4)
- elovl5 (ELOVL fatty acid elongase 5)
- elovl6 (ELOVL fatty acid elongase 6)
- elovl7 (ELOVL fatty acid elongase 7)

GO term: long-chain fatty-acyl-CoA biosynthetic process
The chemical reactions and pathways resulting in the formation of a long-chain fatty-acyl-CoA any derivative of coenzyme A in which the sulfhydryl group is in a thioester linkage with a long-chain fatty-acyl group. A long-chain fatty acid has an aliphatic tail containing 13 to 22 carbons.
Identifier: GO:0035338
Synonyms: long-chain fatty acyl CoA biosynthetic process; long-chain fatty-acyl-CoA anabolism; long-chain fatty-acyl-CoA biosynthesis; long-chain fatty-acyl-CoA formation; long-chain fatty-acyl-CoA synthesis
Parent terms: is a long-chain fatty-acyl-CoA metabolic process; is a fatty-acyl-CoA biosynthetic process
